Organism: Homo sapiens
Source: Gene Ontology annotations
Aspect: biological process
Evidence codes: IBA biological aspect of ancestor; IC inferred by curator; IDA direct assay; IEA electronic annotation; IGI genetic interaction; IMP mutant phenotype; ISS sequence or structural similarity; TAS traceable author statement

Genes annotated directly (20):
- BNIP1 (BCL2 interacting protein 1): involved in, IC PMID:15272311
- HTRA2 (HtrA serine peptidase 2): involved in, TAS PMID:18309324
- CASP7 (caspase 7): involved in, IDA PMID:16374543; IDA PMID:16916640; IDA PMID:22184066; IDA PMID:31586028; 2 more
- CTSD (cathepsin D): involved in, IDA PMID:12107093
- CASP3 (caspase 3): involved in, IMP PMID:11350920; IGI with CTSD PMID:12107093; IDA PMID:16374543; IDA PMID:18723680; 3 more
- CYCS (cytochrome c, somatic): involved in, TAS PMID:9267021
- COLEC11 (collectin subfamily member 11): involved in, IC PMID:23954398
- STK24 (serine/threonine kinase 24): involved in, IMP PMID:12107159
- CASP2 (caspase 2): involved in, TAS PMID:18309324
- NPR2 (natriuretic peptide receptor 2): involved in, IEA
- BBC3 (BCL2 binding component 3): involved in, IDA PMID:11463391; IDA PMID:11463392; IBA
- CASP8 (caspase 8): involved in, IMP PMID:21737330; ISS; IEA
- CIDEB (cell death inducing DFFA like effector b): involved in, IEA; ISS PMID:9564035
- CIDEC (cell death inducing DFFA like effector c): involved in, IDA PMID:12429024
- NFKBIZ (NFKB inhibitor zeta): involved in, IEA
- MADD (MAP kinase activating death domain): involved in, IMP PMID:14735464
- BAX (BCL2 associated X, apoptosis regulator): involved in, IMP PMID:11350920
- TAOK1 (TAO kinase 1): involved in, IDA PMID:16407310
- AIFM3 (AIF family member 3): involved in, IDA PMID:15764604; IBA
- CECR2 (CECR2 histone acetyl-lysine reader): involved in, IDA PMID:12762840

Further genes annotated to more specific terms (30):
ACIN1, ACVR1C, BLCAP, BOK, CAPN10, CDK5RAP3, DEDD2, DFFA, DFFB, DICER1, DNASE1L3, DNASE2, DNASE2B, ENDOG, ERN2, EXOG, FOXL2, GPER1, HNF1A, NME1, PLSCR1, PLSCR2, TOP2A, TRPC5, VPS54,
XKR4, XKR6, XKR7, XKR8, XKR9

GO term: execution phase of apoptosis
A stage of the apoptotic process that starts with the controlled breakdown of the cell through the action of effector caspases or other effector molecules (e.g. cathepsins, calpains etc.). Key steps of the execution phase are rounding-up of the cell, retraction of pseudopodes, reduction of cellular volume (pyknosis), chromatin condensation, nuclear fragmentation (karyorrhexis), plasma membrane blebbing and fragmentation of the cell into apoptotic bodies. When the execution phase is completed, the cell has died.
Identifier: GO:0097194
Synonyms: execution phase of apoptotic process
Parent terms: is a cellular process; part of apoptotic process
Child terms with annotated genes: cellular component disassembly involved in execution phase of apoptosis (23); phosphatidylserine exposure on apoptotic cell surface (8)
